Gene set: protein dephosphorylation (GO:0006470)
Species: Caenorhabditis elegans
Database: WormEnrichr library GO Biological Process GeneRIF Predicted zscore
Set type: genes predicted for the term from their co-expression with genes already linked to it

Genes (200):
acs-13, act-2, aka-1, ani-1, apx-1, ari-1.4, athp-1, brf-1, C08F8.3, C27C12.3, C27D9.1, C32D5.10, C49F5.6, C50B6.3, C50E3.5, C50F2.2, cbd-1, cdc-25.1, cdc-48.1, cdt-2, ced-3, cgh-1, cpb-3, cpg-1, cyb-2.1,
cyb-2.2, cye-1, cyk-4, D1044.6, daf-18, deps-1, dgtr-1, dna-2, dnj-5, dnsn-1, dog-1, drp-1, dut-1, ect-2, egg-3, egg-6, ent-5, ergo-1, F02E8.4, F23D12.2, F26G1.1, F31F6.1, F31F6.2, F33E11.3, F45F2.10,
F46B6.5, F48A11.4, F52B5.2, F55A12.5, F56C9.6, gla-3, gld-3, glp-1, gls-1, gon-14, gsox-1, gyg-2, H04D03.2, H31G24.3, hcp-1, hira-1, hop-1, hpo-40, hrde-1, hrpk-2, hsr-9, hxk-1, icp-1, ifet-1, ima-1,
ima-2, ints-2, inx-22, isw-1, K09E3.7, K12D12.5, kin-4, klc-1, klp-18, klp-19, let-99, lex-1, lotr-1, maph-1.2, marc-3, mbtr-1, mcm-2, meg-1, meg-2, meg-4, memi-1, memi-2, memi-3, mes-1, mes-4,
mex-1, mex-5, mex-6, mip-1, mip-2, mre-11, mrp-4, msh-6, mut-7, nasp-2, nefr-1, nemp-1, nos-1, npp-10, npp-14, npp-7, npp-8, npp-9, nse-1, ntl-2.2, oma-2, oops-1, orc-1, orc-4, par-3,
pgap-1, picc-1, pid-5, pig-1, plk-1, pold-1, pos-1, pqn-59, ptr-2, puf-10, puf-11, puf-3, puf-5, puf-6, puf-7, pup-2, R04D3.3, R119.1, rad-54.L, rcor-1, rga-3, rict-1, rme-2, rmh-1, rnp-8,
rsa-2, samp-1, scc-1, sel-5, sep-1, smc-6, snpc-1.2, snpc-4, spn-4, sqv-5, sumv-1, sun-1, sup-17, syp-5, T07C4.3, T11G6.5, T12C9.7, T13F2.6, T22D1.5, T24D1.2, T24D1.3, tbc-2, tbp-1, tcab-1, tdpt-1,
tim-1, trcs-2, uba-1, ufd-3, ulp-2, unc-71, usip-1, W03C9.2, W06B4.1, wago-1, wago-4, wdr-5.3, wee-1.3, xnd-1, xpf-1, Y14H12B.2, Y24F12A.1, Y43E12A.3, Y57A10A.31, zif-1, zipt-7.1, ztf-8, zwl-1, zyg-11, zyg-9
